autosomal recessive spinocerebellar ataxia 32
Homo sapiens, Alliance of Genome Resources disease annotations

An autosomal recessive cerebellar ataxia characterized by onset of gait ataxia in the second or third decade of life that has material basis in homozygous or compound heterozygous mutation in the PRDX3 gene on chromosome 10q26.

Identifier: DOID:0070413
Synonyms: SCAR32
Parent terms: is a autosomal recessive cerebellar ataxia
Evidence codes: IAGP association of genotype and phenotype; IEA electronic annotation

Associated genes (1):
- PRDX3 (peroxiredoxin 3): implicated, IAGP | implicated via orthology, IEA based on Prx3 (Dme), prdx3 (Dre)
